Relations of Homo sapiens ITGAM in MSigDB transcription factor motif sets, through Pathway Commons

ITGAM has its expression controlled by LEF1; NFE2L1; SP1.